Organism: Canis lupus familiaris
Source: Gene Ontology annotations
Aspect: biological process
Evidence codes: IEA electronic annotation

Genes annotated directly (1):
- SHOX2 (SHOX homeobox 2): involved in, IEA

Further genes annotated to more specific terms (5):
- BMPR1A (bone morphogenetic protein receptor type 1A)
- ISL1 (ISL LIM homeobox 1)
- MAML1 (mastermind like transcriptional coactivator 1)
- MESP1 (mesoderm posterior bHLH transcription factor 1)
- TBX5 (T-box transcription factor 5)

GO term: cardiac pacemaker cell differentiation
The process in which a relatively unspecialized cell acquires specialized features of a pacemaker cell. Pacemaker cells are specialized cardiomyocytes that are responsible for regulating the timing of heart contractions.
Identifier: GO:0060920
Parent terms: is a cardiac muscle cell differentiation
Child terms with annotated genes: sinoatrial node cell differentiation (3); atrioventricular node cell differentiation (3); cardiac pacemaker cell development (5); cardiac pacemaker cell fate commitment (1)
